# CCAAT-binding factor complex

Organism: Saccharomyces cerevisiae S288C
Source: Gene Ontology annotations
Aspect: cellular component
Evidence codes: IBA biological aspect of ancestor; IDA direct assay; IEA electronic annotation; IPI physical interaction

A heteromeric transcription factor complex that binds to the CCAAT-box upstream of promoters; functions as both an activator and a repressor, depending on its interacting cofactors. Typically trimeric consisting of NFYA, NFYB and NFYC subunits. In Saccharomyces, it activates the transcription of genes in response to growth in a nonfermentable carbon source and consists of four known subunits: HAP2, HAP3, HAP4 and HAP5.

Genes annotated directly (4):
- HAP2 (transcription activator HAP2): part of, IPI PMID:16278450; IDA PMID:2832951; IPI with HAP3 PMID:2832951; IEA; 1 more
- HAP5 (Hap5p): part of, IPI PMID:16278450; IDA PMID:7828851; IPI with HAP2 PMID:7828851; IBA
- HAP3 (Hap3p): part of, IPI PMID:16278450; IDA PMID:2832951; IPI with HAP2 PMID:2832951; IEA; 1 more
- HAP4 (transcription factor HAP4): part of, IPI PMID:16278450; IDA PMID:2676721

Identifier: GO:0016602
Parent terms: is a RNA polymerase II transcription regulator complex
